Set: NCI-H196
Species: Homo sapiens
Database: Harmonizome dataset Klijn et al., Nat. Biotechnol., 2015 Cell Line Gene CNV Profiles
Description: Small cell lung cancer cell line. (BRENDA Tissue and Enzyme Source Ontology, BTO_0003027)
Set type: cell line
Association: gene-cell line associations by copy number variation of gene across cell lines
Measurement: copy number variation by microarray

High copy number (1640):
LINC00615, CCER1, KERA, LUM, EPYC, DCN, EEA1, MIR331, VEZT, MIR3685, NR2C1, ARMC3, PTF1A, LOC100130992, EBLN1, COMMD3-BMI1, BMI1, COMMD3, MSRB2, SPAG6, LIMK1, HACD1, LYZL2, DNAJC1, LOC100507445,
GJA3, MIR4675, NSUN6, ARL5B, IKBIP, POC1B, ATP2B1-AS1, POC1B-GALNT4, GALNT4, ATP2B1, PGAM1P5, LOC100129055, ZNF37A, ZNF33A, ZNF25, FAM238B, FAM238A, OTUD1, MIR1254-2, C10orf67, GJD4, FZD8, MIR4683, LYZL1, APBB1IP,
CDK17, FAM238C, LRRC37A6P, MASTL, PDSS1, ACBD5, ABI1, YME1L1, ANKRD26, PRINS, MIR603, KIAA1217, LINC00838, CCNY, GJB2, ELN, ACKR4, UBA5, PARD3, JCAD, MAP3K8, ZNF438, SEPTIN7P9, HSD17B7P2, SVIL,
GJB6, IL17D, EEF1AKMT1, XPO4, RAB18, ARHGAP12, ZC3H11D, RASSF9, LRRIQ1, CEP290, TMTC3, RLIG1, ALX1, NTS, MIR604, ZNF33BP1, ZNF248, MTRNR2L7, SLC6A15, TSPAN19, GOLGA2P6, MTPAP, GAD2, MYO3A, STAM,
ARHGAP21, THNSL1, SNX4, ENKUR, NPHP3-ACAD11, GPR158, MGAT4C, LINC00999, TMTC2, PTCHD3P1, MKX, CACNB2, ZEB1, LOC100507663, ZEB1-AS1, LOC100505502, MLLT10, NPHP3, NRP1, FAM20B, PTCHD3, KIF5B, METTL13, PRTFDC1, MKRN9P,
MIR938, MPP7, GPR158-AS1, CCDC7, ACAD11, ANKRD30A, ZNF148, EPC1, WAC, WAC-AS1, LINC00837, BAMBI, TOR3A, ODAD2, PSPC1, RASAL2-AS1, TPTE2, CREM, MIR3611, FUT8-AS1, MIR625, PARD3-DT, IVNS1ABP, GS1-279B7.1, CUL2,
ITGB1, MANCR, ZMYM5, LOC400099, SOAT1, MPHOSPH8, ABL2, HMGCS1, CCL28, TMEM267, LINC00705, MIR624, AP4S1, HECTD1, STRN3, B4GALNT3, OSBPL11, ACTR3BP5, RNF2, RASAL2, TRMT1L, SWT1, LOC100127910, PRRX1, G2E3,
IFT88, SCFD1, COCH, LOC100506071, HEATR5A, OR4Q3, ZMYM2, LOC729915, MKKS, ANKEF1, CCDC77, NINJ2, APAF1, MIR199A2, MIR214, DNM3OS, MIR3120, MROH9, LOC100505991, PIGC, PRG4, DNM3, AKAP6, PTGS2, DTD2,
GPR33, ARHGAP5, ARHGAP5-AS1, FBXL14, LOC100133091, NUBPL, ZMYND11, ERC1, BRINP3, PDC, POMZP3, TPR, KDM5A, LOC100049716, ODR4, CRB1, GORAB, MIR3649, WNT5B, LINC00942, DCP1B, WNK1, OCLM, FUT8, ZBTB41,
UPK3B, ZNF468, RAD52, LOC100130219, RGS21, PLA2G4A, VAMP4, PURPL, LOC440704, NTN4, ASPM, ADIPOR2, C1orf105, RGS18, F13B, CDH9, ANKS1B, LOC643339, PLXDC2, NIBAN1, OR4K1, C1orf21, OR4K5, OR4K2, C5orf34,
OR4N2, TINAG, AGA, CDH18, LIFR, OR4M1, EGFLAM-AS2, MIR3650, LIFR-AS1, NDUFA12, OR4K15, MIR4792, PRDM16, AKR1C6P, LRRC47, CEP104, MTHFD2L, EGFLAM-AS4, MIR4251, EPGN, FBXL7, SMIM1, GARIN6, LINC01134, SLC6A13,
C1orf174, EREG, SLC39A12-AS1, DFFB, CCDC27, DENND1B, LOC100133299, C6, SLC39A12, GFOD3P, PRDM16-DT, CDH6, ACTRT2, NPR3, C1QTNF3, GIPC3, TBXA2R, CACTIN-AS1, PLCXD3, GHR, AMACR, PTGER4, LINC01346, TTC33, TTC34,
C1QTNF3-AMACR, TRIO, OXCT1, RIMOC1, FBXO4, OTULINL, OTULIN, PDZD2, GDNF, SLC45A2, ARHGEF16, EXOSC10, PRKAA1, CYB5R4, RPL37, LOC100506548, SNORD72, RIPPLY2, CEP162, RXFP3, PRLR, FLJ32255, LOC730974, MTMR12, SRM,
MASP2, LOC100506908, RNF207, ICMT, TP73, LOC153684, LOC100132356, ANXA2R, LOC648987, MIR579, ZFR, MTOR, ANGPTL7, MTOR-AS1, UBIAD1, MEGF6, LOC100506639, MRAP2, CARD6, ICMT-DT, ATPSCKMT, HES3, TMEM108, LOC284661, ZBTB35,
DROSHA, GPR153, WRAP73, TPRG1L, RER1, CAMTA1, C5orf22, LOC729506, PEX10, RPL22, LOC401177, KIAA2013, MIR4279, SNHG18, SNORD123, TARDBP, SUB1, DNAJC21, LOC100130071, NPHP4, MROH2B, AGXT2, NNT, SELENOP, CCDC152,
CLCN6, MTHFR, ME1, NIM1K, RWDD2A, NIPBL, MAPKBP1, ACOT7, MIR551A, C7, MIR4458HG, MIR4636, FBXO2, NPPA, NPPA-AS1, MIR4458, DOP1A, DISP3, RAD1, BRIX1, RNU5E-1, UBE3D, CPLANE1, PGM3, H6PD,
UGT3A1, FBXO44, GOLPH3, CASZ1, MMEL1, PRXL2B, C1orf167, MGA, TMEM240, CLSTN1, MIR580, LMBRD2, MARCHF11, LOC401176, NUP155, WDR70, NPPB, TEKT2, LOC646719, SSU72, JMJD7, NNT-AS1, ATAD3B, ATAD3A, PLOD1,
FBXO6, MAD2L2, TTC23L, MIR4689, LOC340113, HAUS2, SNAP23, LRRC57, DRAXIN, LOC100506504, PIK3CD, ADPRS, UGT3A2, TYRO3, GRIK3, FAAP20, IGHV1OR15-9, MIR626, TNFRSF8, HES2, AGTRAP, LOC115110, TNFRSF14, HES5, PLEKHG7,
AJAP1, CIROZ, MORN1, PANK4, MRPL42P5, SKP2, LOC285692, ATAD3C, STARD9, AADACL3, INTS11, PRKCZ, LOC100129534, AURKAIP1, LOC148413, MRPL20, CCNL2, RPUSD2, CFAP74, TAS2R1, PRSS35, KCNAB2, SNAP91, MXRA8, TARS1,
KLHL21, VWA1, ANKRD65, TMEM278, RTF1, TMEM52, COL8A2, GABRD, RAI14, PLEKHG5, MIR4252, CALML6, ESPN, DVL1, FNDC10, PAIP1, NCDN, MIR34A, CHD5, MIR887, MFN2, GPR157, ACAP3, TAS1R1, CDAN1,
RERE, ZBTB48, TAS1R3, CPTP, PUSL1, JMJD7-PLA2G4B, CFAP107, KIAA0319L, RPAP1, MIIP, TFAP2E, MIB2, PHF13, CCDC32, SCNN1D, B3GALT6, DFFA, TTK, CORT, SH3BGRL2, CENPS-CORT, NDUFAF1, LOC442132, THAP3, UBE2J2,
MIR4417, LINC00685, LOC100129476, CUBN, SPEF2, PLCXD1, TNFRSF25, NUSAP1, LOC727721, SPSB1, CENPS, AADACL4, NOL9, ARHGAP11B, DNAJC11, CDK11A, LOC645010, PHIP, PRAMEF12, PEX14, PRAMEF11, VAMP3, PER3, MMP23B, IRAK1BP1,
PIK3CD-AS1, OSMR, DHRS3, CHRFAM7A, GOLGA8T, GOLGA8J, ULK4P3, LINC02249, IVD, KNSTRN, SKI, PRAMEF1, CHST14, BAHD1, RASGRP1, ITPKA, SNORA59A, ZMYM4, GOLGA8H, ULK4P2, LOC100652840, MAP7D1, HMGN3, C1QTNF12, SDF4,
UTS2, TRAPPC3, ELOVL4, SLC25A33, TMEM201, MMP23A, LSM10, LTK, LCA5, VPS13D, INO80, GJB4, SLC35E2A, BCKDHB, IBTK, GJB5, COL12A1, LOC649330, HNRNPCL1, WDR76, HTR1B, MIR4632, NADK, MIR552, TNFRSF1B,
FPGT-TNNI3K, CTNNBIP1, HMGN3-AS1, GNB1, TNNI3K, THBS1, SLC2A5, PLA2G4D, CDK11B, PIN4P1, TSLIG3B, OIP5, MIR4255, DAB2, PLCH2, FRMD5, UBR1, OSCP1, LOC100288637, PLA2G4B, ENO1-AS1, ENO1, EGFLAM, HCN1, SRP14,
CD99, TTBK2, DISP2, SLC45A1, THRAP3, NEGR1, STK40, EVA1B, MNMIP1, MIR1233-1, SLC35E2B, LITATS1, ZC3H12A, CDH12, C9, LINC01621, LOC100505887, TNFRSF4, BUB1B, SLC2A7, GJB3, TENT5A, TPBG, LZIC, SFPQ,
SAMD11, TNFRSF18, LOC100506022, SPRED1, LATS2, RICTOR, SPTBN5, ERICH3, LOC100506217, GJA4, DLGAP3, LOC100289090, PGD, PSMB2, GPR176, C1orf216, FYB1, MIR4310, TNFRSF9, NMNAT1, PAK6, CCDC9B, AGO1, CLSPN, LOC100506851,
INAFM2, PARK7, OIP5-AS1, DPH6-DT, PHGR1, GUSBP1, FSIP1, NOC2L, SLC1A3, MRPS15, CSF3R, CA6, CHP1, LOC653160, UBE4B, LRRIQ3, TMEM35B, BMF, PATL2, NEGR1-IT1, B2M, ERRFI1, PRDM9, DHRSX, KIF1B,
ZMYM1, MIR5697, PMCHL1, GLIS1, EXD1, SPG11, CTDSPL2, LOC100505534, PLCB2, PLEKHN1, MARCHF6, ANKRD63, YIPF1, VAV2, KLHL17, NADK2, EIF3J, NDC1, SRP14-DT, TTLL10, FPGT, LOC100130417, RBP7, LOC340107, LHX8,
ZMYM6, EIF2AK4, CDIN1, DPH6, AGO4, AGO3, PLA2G4E, EHD4, SMIM12, PAK5, TRIM69, FGF10, SNIP1, DNALI1, GNL2, LINC01020, PAK6-AS1, RSPO1, CRYZ, FMN1, AQR, ZNF770, AIRIM, EIF3J-DT, CDCA8,
TYW3, RANBP3L, SSBP3, MIR1273D, HYI, GOLGA8DP, MIR4509-1, GOLGA6L1, COX7A2, MED8, SZT2, CDC50A, MIR5584, CSNK1A1P1, MRPS30, LOC100506674, MEIS2, LOC100506804, MROH7-TTC4, MIR5581, MEAF6, MROH7, LOC145845, LOC100288619, SLC6A9,
RHOV, TMCO5B, DIO1, ARHGAP11A, GOLGA8O, GOLGA8N, GOLGA8K, LOC100653133, ULK4P1, WHAMMP1, GOLM2, RNF220, ZRANB2-DT, CD109, GTPBP4, ADGRB3, EMC4, SPINT1, LINC02915, IDI2, LMBRD1, TTLL10-AS1, LINC02694, SLC1A7, PERM1,
CTXN2, LOC284600, METTL25, GIT2, TCF12, MYEF2, SLC24A5, ISG15, CDC20, MPL, ELOVL1, TIE1, COL11A1, FAM151A, KATNBL1, TMEM125, IFT25, SLC12A1, IPO13, C1orf210, ARTN, DNAH5, SLC17A5, LOC100289455, LOC100499489,
GREM1, OOEP, TRABD2B, EPHA10, ACOT11, CCDC59, MANEAL, SURF2, SURF4, SRSF11, LRRC40, IDI2-AS1, SSBP3-AS1, PRPF38A, ERI3, MTF1, ORC1, HS2ST1, CACTIN, YRDC, STKLD1, ANKRD13A, LOC100508329, C12orf76, HES4,
KITLG, IDI1, RXRA, LRRC42, TUT4, TCHP, DPPA5, KHDC3L, MIR429, MIR200A, MIR200B, IFT81, DUT, FILIP1, EEF1A1, INPP5B, OLFM1, CGAS, DDX43, LSP1P3, GOLGA8B, MIR1233-2, RPL7A, SURF1, SNORD36A,
SNORD36C, SNORD36B, SNORD24, AGRN, SCG5, B4GALT2, CCDC24, PTPRF, POLR2M, CC2D1B, DPH2, ATP6V0B, REXO4, LINC01194, C1orf122, MED22, MIR186, ZRANB2, NIPA2, DMAP1, MRPL37, RPSA2, ZBED1, MTO1, CACFD1,
ST6GALNAC3, FAF1, UCA1, COL5A1, ADAMTS13, ZNF254, ADGRL4, LINC00102, OR10H1, MIR4510, ANKRD13C, TMEM53, TTC4, FAM135A, SENP6, LARP4B, WDR37, ATP12A, FAM107B, SVIL2P, LRRC7, DMRTB1, SELENOF, ST3GAL3, MIR4669,
ZFYVE9, LINC01140, IL3RA, SLC25A6, TCEANC2, MINDY3, OR10H5, ZNF726, RNU6ATAC, ATP2A2, FOXE3, CHRNA7, RAD9B, DAB1, ZRANB2-AS1, WSCD2, VPS18, FCN1, OR10H2, LOC145783, TUBGCP5, SLC2A6, ZNF681, OR10H3, CYFIP1,
CRLF2, SDHAF4, MFAP1, LDLRAD1, TMEM59, MIR4781, PARS2, LOC100507480, TTC22, ASMTL, CFAP54, AK4, CIMAP2, FOXD2, TAF3, FOXD2-AS1, SLC5A9, CSF2RA, MTMR6, LOC100506532, GLTP, ASMTL-AS1, SLC44A5, WDR5, CFAP57,
ASMT, SCP2, MYO6, GOLGA6L2, ANAPC7, PODN, CYP4F24P, KDM4A, ZYG11B, SUV39H2, HSPA14, ZNF675, SKINT1L, PITRM1-AS1, VPS29, GPN3, FAM216A, ARPC3, CAMSAP1, ELAVL4, HAVCR1P1, SARDH, ALDH1A2, LOC100505851, PIN1P1,
SF3A3, MIR4463, AXDND1, LINC00700, LINC01343, CYB5R5, GPX7, PAN3-AS1, LINC01342, PRPF18, AGBL4, TAL1, DBH, LMO4, CDH10, ATG4C, SLC2A1-DT, PITRM1, PAN3, BRD3, SLC25A3P1, MYMK, ADAMTSL2, SLC7A1, ATP5F1C,
NUP58, CAMK1D, MYO1H, USP24, CYP4F12, C8A, RNF223, LINC00702, MIR3659, COPS2, SLC2A1, DYNC2I2, RAVER2, MIR4716, CDCP2, LOC100130548, BRD3OS, PMPCA, C1orf159, FHL3, PTGER3, MIR1827, ADGRL2, DCLRE1C, MAGOH,
DHCR24, C8B, MIR548Q, CDNF, KIN, CPT2, GALK2, MIR4481, FCN2, CZIB, UTP11, ACTR6, RNU6-59P, GJD2, DBH-AS1, ADARB2, ECHDC2, LOC100507564, DMRTA2, POTEH, LOC100508046, LOC400879, OR11H1, LINC02899, RSU1,
ZYG11A, NIPA1, JAK1, KTI12, TXNDC12, PIP4K2A, RIMS1, TRDMT1, ANKRD13C-DT, BTF3L4, BTBD8, DNAJB4, CLCA3P, GOLGA8S, HERC2P7, GOLGA6L22, GOLGA8EP, MICU2, GCOM1, KDM4A-AS1, SURF6, LOC642426, OR11H12, HERC2P2, RPAP2,
SFTA1P, RNU6-82P, KCTD10, POU3F1, NDUFAF4P1, LINC00200, DOLK, GFI1, CDKN2C, SNORD45A, RABGGTB, SNORD45C, SNORD45B, MIR3689D2, MIR3689D1, MIR3689C, MIR3689B, MIR3689A, MIR3689F, MIR3689E, SLC25A51P1, INPP5E, SH3GLB1, DEPDC4, KCNQ5,
UBAC1, TMPO, UBE3B, ARMH1, TTC39A, ACADM, NUP188, GLMN, FAM163B, RNF17, NUDT5, OSBPL9, GOLGA2P5, LRRC8A, MIR3671, MIR101-1, CCN1, CYP4A11, LRP8, RMST, MIR1251, COA7, SHISAL2A, EYS, CTNND2,
LINC01364, MIR4282, PFKP, EBNA1BP2, SMAP1, KHDC1, DIP2C, MIR135A2, FOXN4, CYP4Z2P, SCYL2, SLC25A3, MALRD1, ACTC1, HMGA1P4, MSH4, CYP4F8, SNORA53, LINC00424, ITGA8, LOC100507664, KCNQ5-IT1, LINC00710, ANGPTL3, CPAP,
C1orf146, COL19A1, NRDC, LINC00701, ITIH2, KCNQ5-AS1, DNAJC6, LOC100130746, CYP4F2, SSX2IP, LINC01555, DPYD, ACACB, H2BC5, MIR5699, CACHD1, SYT1, MIR4421, DNAAF4, RPF1, DIP2C-AS1, SEC61A2, STIL, MIR628, COL9A1,
DNAAF4-CCPG1, PHYHD1, MIR548AK, FBN1, LPAR3, PCSK9, LINC00905, CFAP144, RAB3B, SEC16A, LOC100652967, MIR1273F, ABL1, MIR5095, MIR1273G, SFMBT2, ASB17, LOC283070, TMEM61, PKN3, BLTP3B, TMPO-AS1, AJM1, EDF1, MAMDC4,
PHPT1, MIR761, CYP4F3, MTIF3, IMPG1, FUBP1, GTF3A, PYGO1, GAS2L3, NR1H4, H1-4, CCPG1, TPTE2P1, CDC123, SH3GLB2, GNG5, MCOLN3, LINC00661, SYDE2, FGD6, GATA3-AS1, ODF2L, P3H1, LINC00853, LOC643770,
SET, ZNF280D, DHTKD1, CLCA4, ATPAF1, DOCK7, PIERCE2, RNU6-58P, TBC1D13, MCOLN2, PRTG, C1orf185, ABTB3, GATA3, ERMAP, EPS15, FYB2, RNF11, CEP152, EID1, SPATA1, CTBS, FICD, BSND, ROR1,
SHC4, ZDHHC12, LOC100506100, MIR2116, LDHAL6B, PDZK1IP1, SAMD13, MIR4479, PRDM12, PGM1, ZER1, USP1, EPHX4, MIR4303, MIR4495, TRAF2, RNU6-36P, ZNF691, DKFZP434A062, LOC645405, FLT3, CYP4Z1, CMPK1, CELF2, FLT1,
DIRAS3, SPPL2A, ENDOG, DDAH1, VIM-AS1, SVBP, KHDC1L, QSOX2, MMAB, MVK, FGF7, LOC100129924, RABL6, RNPC3, DNASE2B, ENTR1, MIR4794, MIR4423, SPOUT1, KYAT1, RNU5D-1, RNU5F-1, DNAI3, MIR4497, SGCG,
CELF2-AS2, BCL2L2, PPP1R3E, PABPN1, BCL2L2-PABPN1, PTBP2, MIR4292, FAM227B, ADAM10, SLC35D1, TRPV4, HOMEZ, LINC00596, IFI44L, USP12, MIGA2, PARP4, LOC728739, GOLGA8IP, PTGFR, PPIF, CYP4B1, ADARB2-AS1, C1orf50, RNU6-78P,
LOC283683, LOC729900, WHAMMP3, PLPP3, RPP38, RPP38-DT, KLF17, PRKACB, QRFP, FGF9, RFX4, TPTE2P6, YBX1, PRKAA2, POLR1D, ATP8A2, PTPA, ATP8B4, PAWR, CYP4X1, C1orf141, ACBD7, SART3, BRDT, GPSM1,
CLCA2, CLDN19, TMEM119, ISCU, CORO1C, ADAMTS12, SFTPA1, UOX, CYP4F11, ABO, USP30-AS1, USP30, EXOSC2, LOC100505978, SPATA6, C1QL3, SSH1, IFI44, LOC100287944, LNX2, B3GAT2, FNBP1, ALKBH2, ZDHHC20, MIR619,
MYO5C, CRAT, DOLPP1, SECISBP2L, TMEM236, LOC100129138, DAO, POLR3B, SLC9A7P1, C1orf52, ESP33, MIR1266, NACC2, HSP90AB4P, SNORD46, SNORD55, SNORD38A, SNORD38B, RPS8, SLC17A8, H2AC6, PIERCE1, LCN1, H2BC4, KIF2C,
MYO5A, MRPS2, DTWD1, MIR4496, FBXW5, NEXN, SNORD102, SNORA27, RPL21, H1-6, BTG1, LTB4R, LTB4R2, CIDEB, MGC27382, TCP11L2, VIM, BEND7, LRIG2, DPYD-AS1, MIR4480, FBH1, SELPLG, LOC100507634, GDI2,
IRF9, FUBP3, LOC100272217, CYP4A22, LOC646626, NOP9, H4C3, BCL10, ANKRD16, LINC00926, OBP2B, DHRS1, BASP1P1, TEX38, GIPC2, HIVEP3, LHX3, RBSG2, MIER1, USP20, NEXN-AS1, EFCAB7, LEPROT, MYF6, DLEU2L,
EIF5AL1, LOC729815, SFTPA2, ITGB3BP, NDOR1, OLAH, RASL11A, UNG, CARD9, H2BC6, PMCH, PAEP, RNF208, RNF224, CYSRT1, LOC100130547, LCN10, BEST4, C9orf163, SNAPC4, LINC01502, LOC100129999, MEIG1, ZSWIM5, OBP2A,
NFIA, TRPM7, LINC00540, MTUS2-AS1, TEX9, OR10H4, MINDY2, SLC34A3, C8G, MNS1, USPL1, TMEM250, RFX7, H4C13, H3C11, MIR511, MRC1, PIGK, HFE, SNORA17A, TGM1, DHRS4-AS1, DNAJA1P5, DNLZ, SNORA17B,
WASF3, GABPB1, UPF2, SNHG7, MAPK6, JUN-DT, OLFM3, FITM1, EMC9, PSME2, PSME1, ZNHIT6, MIR4499, SLTM, PNPLA7, ZCCHC24, OGFRL1, IER5L, DHRS4, PARPBP, REC8, ANAPC2, RNF31, HSD52, SLC22A17,
CIMIP2A, STPG3-AS1, STPG3, TUBB4B, ITIH5, MIGA1, MIR4422, MIR30C2, MIR30A, DMXL2, TOR4A, PPIH, NEBL, MTUS2, SLC46A3, LINC00544, PLK3, CCDC3, DCLRE1CP1, LOC728084, NSUN4, TPRN, EVI5, H1-5, H4C12,
H2BC15, H2AC16, H2AC15, EXTL2, PWP1, EFCAB14-AS1, ADCY4, CLCA1, PRDM4, FAAH, AMER2, CYP2J2, H4C11, CRYL1, GSX1, LOC399716, CDK8, CARMIL3, C1orf87, SSNA1, PPP1R26, DCAF11, LINC01619, UROD, HECTD3,
RABGGTA, GNB5, AP4E1, RNF6, CTH, HOOK1, NUP37, TMEM203, HMGB1, NEDD8, NEDD8-MDP1, AK5, ST8SIA6, MIR137HG, MKNK1, H3C10, H2BC13, H2BC14, H2AC13, H2AC14, GABPB1-IT1, LRRC26, TMEM210, MIR3621, EFCAB14,
PHF3, AKR7A2P1, CHMP4A, TM9SF1, IPO4, TSSK4, MDP1, SLC16A1, NSMF, PATJ, LOC401557, PTP4A1, GPR12, H1-2, SYCP3
